leukemia inhibitory factor receptor activity
Mus musculus, Gene Ontology annotations

Combining with leukemia inhibitory factor (LIF) and transmitting the signal from one side of the membrane to the other to initiate a change in cell activity.

Identifier: GO:0004923
Synonyms: LIF receptor activity
Parent terms: is a ciliary neurotrophic factor receptor activity
Aspect: molecular function
Evidence codes: IEA electronic annotation; ISO sequence orthology

Genes annotated directly (2):
- Il6st (interleukin 6 signal transducer): contributes to, IEA; ISO
- Lifr (LIF receptor alpha): contributes to, IEA; ISO | enables, ISO
